mitochondrial envelope
Candida albicans SC5314, Gene Ontology annotations

The double lipid bilayer enclosing the mitochondrion and separating its contents from the cell cytoplasm; includes the intermembrane space.

Identifier: GO:0005740
Parent terms: is a organelle envelope; part of mitochondrion
Child terms with annotated genes: mitochondrial permeability transition pore complex (1); mitochondrial intermembrane space (20); mitochondrial membrane (132)
Aspect: cellular component
Evidence codes: IBA biological aspect of ancestor; IEA electronic annotation; ISS sequence or structural similarity

Genes annotated directly (6):
- CAALFM_C103940WA (succinate dehydrogenase membrane anchor subunit): located in, IEA
- CRC1 (carnitine:acyl carnitine antiporter): is active in, IBA
- FOL1 (trifunctional dihydropteroate synthetase/dihydrohydroxymethylpterin pyrophosphokinase/dihydroneopterin aldolase): is active in, IBA
- PET127 (Pet127p): is active in, IBA
- PTC7 (type 2C protein phosphatase): located in, ISS PMID:11734222
- SDH4 (Sdh4p): located in, IEA

Further genes annotated to more specific terms (151):
AFG3, AGC1, AIF1, AOX1, ATM1, ATP3, ATP4, ATP7, BNA4, C3_03130C_A, CAALFM_C100460WA, CAALFM_C101490WA, CAALFM_C102490CA, CAALFM_C102960CA, CAALFM_C105490CA, CAALFM_C108470WA, CAALFM_C109060CA, CAALFM_C109470CA, CAALFM_C111760CA, CAALFM_C200700WA, CAALFM_C203460CA, CAALFM_C205480CA, CAALFM_C206260WA, CAALFM_C206520CA, CAALFM_C206750CA,
CAALFM_C208060WA, CAALFM_C208100WA, CAALFM_C208690CA, CAALFM_C209590CA, CAALFM_C301170WA, CAALFM_C301680CA, CAALFM_C301780CA, CAALFM_C302030WA, CAALFM_C302270WA, CAALFM_C302620CA, CAALFM_C303510CA, CAALFM_C306050CA, CAALFM_C401140CA, CAALFM_C403190WA, CAALFM_C403320WA, CAALFM_C403750CA, CAALFM_C404130WA, CAALFM_C407140WA, CAALFM_C500280CA, CAALFM_C500350CA, CAALFM_C500850CA, CAALFM_C501290CA, CAALFM_C501490CA, CAALFM_C501960CA, CAALFM_C502040WA,
CAALFM_C504620CA, CAALFM_C600490WA, CAALFM_C602150CA, CAALFM_C603130WA, CAALFM_C603390WA, CAALFM_C700120WA, CAALFM_C700380WA, CAALFM_C701600WA, CAALFM_C701610WA, CAALFM_C701690WA, CAALFM_C704090CA, CAALFM_CR00890CA, CAALFM_CR03530WA, CAALFM_CR03620CA, CAALFM_CR03640CA, CAALFM_CR03860CA, CAALFM_CR05480WA, CAALFM_CR05970CA, CAALFM_CR07370WA, CAALFM_CR08130WA, CAALFM_CR08610WA, CAALFM_CR09590WA, CAALFM_CR09620CA, CAALFM_CR10280WA, CAALFM_CR10420WA,
CAALFM_CR10600CA, CAALFM_CR10760CA, COX11, COX15, COX17, COX19, COX2, CPD2, CTN1, CYC1, FZO1, GEM1, HEM14, HOG1, HSP60, IMP1, IMP2, LEU5, MCP1, MDJ2, MDL1, MDL2, MDM10, MDM12, MDM34,
MGE1, MIA40, MIM1, MIR1, MMM1, MRS2, MRS4, MSS51, NUC2, OAC1, OMA1, PAM16, PAM17, PAM18, PEL1, PET100, PET9, POR1, PRD1, PRP13, RIB3, RIB4, RIP1, SAM37, SAM50,
SAM51, SDH2, SHE9, SLP2, SOD1, TAZ1, TIM10, TIM12, TIM13, TIM17, TIM21, TIM22, TIM23, TIM44, TIM50, TIM9, TOM20, TOM22, TOM40, TOM7, TOM70, URA1, VPS13, YDJ1, YIM1,
YME1
